Gene list: TG(20:0/18:2(9Z,12Z)/20:5(5Z,8Z,11Z,14Z,17Z))
Species: Homo sapiens
Database: Harmonizome dataset HMDB Metabolites of Enzymes
Link: http://www.hmdb.ca/metabolites/HMDB45889
Set type: metabolite
Association: protein-metabolite associations by manual literature curation
Measurement: association by literature curation

Genes (34):
APOA1, APOA4, APOA5, APOB, APOC3, APOE, CD36, CEL, CES1, CETP, CPT1A, CPT1B, CPT2, DGAT1, DGAT2, LIPA, LIPC, LIPE, LIPF, LIPG, LPL, MGLL, MOGAT1, MOGAT2, MOGAT3,
MTTP, P4HB, PLB1, PNLIP, PNLIPRP1, PNLIPRP2, PNPLA3, PNPLA4, SLC27A1
